UNC5CL (Homo sapiens): relations recorded in curated interaction databases

UNC5CL interacts with AXDND1 (BioGRID) [PMID 33961781]; BAG3 (BioGRID) [PMID 23824909]; BICD2 (IntAct/BioGRID) [PMID 28514442, 33961781]; CHEK1 (IntAct/BioGRID) [PMID 28514442]; CHORDC1 (IntAct/BioGRID) [PMID 28514442, 33961781]; CYSRT1 (IntAct) [PMID 32296183]; DDRGK1 (IntAct/BioGRID) [PMID 28514442]; FLVCR1 (IntAct/BioGRID) [PMID 28514442, 33961781]; IGF1R (IntAct/BioGRID) [PMID 28514442, 33961781]; INSR (IntAct/BioGRID) [PMID 28514442, 33961781]; KDM8 (IntAct/BioGRID) [PMID 28514442, 33961781]; KRTAP13-2 (IntAct/BioGRID) [PMID 32296183]; KRTAP6-1 (IntAct/BioGRID) [PMID 32296183]; LRRC41 (IntAct/BioGRID) [PMID 28514442, 33961781]; NFKB1 (BioGRID/HPRD) [PMID 14769797]; NUMB (IntAct/BioGRID) [PMID 28514442, 33961781]; NUMBL (IntAct/BioGRID) [PMID 28514442, 33961781]; PGAM1 (IntAct/BioGRID) [PMID 32296183]; POM121 (IntAct/BioGRID) [PMID 28514442, 33961781]; POM121C (BioGRID) [PMID 28514442, 33961781]; RELA (BioGRID/HPRD) [PMID 14769797]; TOX2 (IntAct/BioGRID) [PMID 32296183]; USP22 (IntAct/BioGRID) [PMID 28514442, 33961781]; ZMYND12 (IntAct/BioGRID) [PMID 32296183].